Hermansky-Pudlak syndrome
Saccharomyces cerevisiae S288C, Alliance of Genome Resources disease annotations

A syndrome characterized by oculocutaneous albinism, bleeding problems due to platelet storage pool defect, visual impairment and lysosomal accumulation of ceroid lipofuscin.

Identifier: DOID:3753
Synonyms: Hermanski-Pudlak syndrome; HPS
Parent terms: is a platelet storage pool deficiency; is a Inherited Blood Coagulation Disease; is a Syndromic Oculocutaneous Albinism
Child terms with annotated genes: Hermansky-Pudlak syndrome 1 (1); Hermansky-Pudlak syndrome 2 (2); Hermansky-Pudlak syndrome 10 (1)
Evidence codes: IEA electronic annotation

Associated genes (6):
- APL6 (AP-3 complex subunit beta): implicated via orthology, IEA based on AP3B1 (Hsa)
- BET4 (Rab geranylgeranyltransferase BET4): implicated via orthology, IEA based on Rabggta (Mmu)
- MUP1 (Mup1p): implicated via orthology, IEA based on Slc7a11 (Mmu)
- MUP3 (Mup3p): implicated via orthology, IEA based on Slc7a11 (Mmu)
- VPS33 (tethering complex ATP-binding subunit VPS33): implicated via orthology, IEA based on Vps33a (Mmu)
- YHR022C (uncharacterized protein): implicated via orthology, IEA based on Rab38 (Rno)

Further genes annotated to more specific terms (1):
APL5
